Organism: Rattus norvegicus
Source: Gene Ontology annotations
Aspect: biological process
Evidence codes: IEA electronic annotation; IEP expression pattern; ISO sequence orthology; ISS sequence or structural similarity

Genes annotated directly (9):
- Fzd6 (frizzled class receptor 6): acts upstream of or within, ISO | involved in, IEA
- Pdgfa (platelet derived growth factor subunit A): acts upstream of or within, ISO | involved in, ISS
- Tgfb2 (transforming growth factor, beta 2): acts upstream of or within, ISO | involved in, ISS; ISO
- Egfr (epidermal growth factor receptor): acts upstream of or within, ISO | involved in, IEP PMID:6088642
- Fuz (fuzzy planar cell polarity protein): involved in, ISS; ISO
- Ldb1 (LIM domain binding 1): acts upstream of or within, ISO | involved in, IEA
- Inhba (inhibin subunit beta A): involved in, ISS; IEA; ISO
- Sox9 (SRY-box transcription factor 9): acts upstream of or within, ISO | involved in, ISS
- Mif (macrophage migration inhibitory factor): involved in, IEP PMID:16232303

Genes annotated directly: acts upstream of or within, ISO (36):
Acvr1b Apc Cd109 Celsr1 Col6a1 Dbi Dicer1 Dkk1 Dnase1l2 Dsg4 Eda Edar Edaradd Foxn1 Hoxc13 Lama5 Ldb2 Lgr4 Lgr5 Lhx2 Lrp4 Nsdhl Pias4 Psen2 Rela
Sav1 Shh Sos1 Sox18 Sox21 Tfap2c Tnfrsf19 Tp63 Vangl2 Zdhhc21 Zmpste24

Genes annotated directly: involved in, IEA; ISO (4):
Fzd3, Alx4, Wnt10a, Dlx3

Genes annotated directly: involved in, ISO (4):
Apcdd1, Foxi3, Pum2, Trps1

Further genes annotated to more specific terms (45):
Atp7a Bcl2 Cdh3 Ctnnb1 Ctsl Dsc1 Dspp Ercc2 Ext1 Fgf10 Fgf7 Fgfr2 Foxe1 Foxq1 Fst Gli2 Gnas Gorab Hdac1 Hdac2 Igfbp5 Intu Krt17 Krt25 Krt27
Krt28 Krt71 Lamc1 Myo5a Naglu Nf1 Ngfr Nom1 Notch1 Nsun2 Pla2g10 Rbpj Rhbdf2 Runx1 Runx3 Smo Snai1 Sostdc1 Tmem79 Trpc4ap

GO term: hair follicle development
The process whose specific outcome is the progression of the hair follicle over time, from its formation to the mature structure. A hair follicle is a tube-like opening in the epidermis where the hair shaft develops and into which the sebaceous glands open.
Identifier: GO:0001942
Parent terms: is a hair cycle process; is a animal gross anatomical part developmental process; part of skin epidermis development
Child terms with annotated genes: hair follicle morphogenesis (39); hair follicle maturation (9); hair follicle placode formation (5)
